Gene set: SCHIP1
Species: Homo sapiens
Database: Harmonizome dataset Pathway Commons Protein-Protein Interactions
Description: schwannomin interacting protein 1.  (NCBI Entrez Gene Database, 29970)
Link: http://www.ncbi.nlm.nih.gov/gene/29970
Set type: interacting protein
Association: protein-protein associations from low-throughput or high-throughput protein-protein interaction data
Measurement: association by data aggregation

Genes (48):
- AHSA1 (activator of HSP90 ATPase activity 1)
- AKAP8 (A-kinase anchoring protein 8)
- ANKHD1 (ankyrin repeat and KH domain containing 1)
- ARFGEF1 (ARF guanine nucleotide exchange factor 1)
- CALM1 (calmodulin 1)
- CCP110 (centriolar coiled-coil protein 110)
- DCAF6 (DDB1 and CUL4 associated factor 6)
- EEF1G (eukaryotic translation elongation factor 1 gamma)
- FAF1 (Fas associated factor 1)
- FAM114A1 (family with sequence similarity 114 member A1)
- FKBP8 (FKBP prolyl isomerase 8)
- FOS (Fos proto-oncogene, AP-1 transcription factor subunit)
- FTH1 (ferritin heavy chain 1)
- GTF2A1 (general transcription factor IIA subunit 1)
- HERC1 (HECT and RLD domain containing E3 ubiquitin protein ligase family member 1)
- HSPA2 (heat shock protein family A (Hsp70) member 2)
- MAP1B (microtubule associated protein 1B)
- MAP2 (microtubule associated protein 2)
- MRPS33 (mitochondrial ribosomal protein S33)
- NAP1L1 (nucleosome assembly protein 1 like 1)
- NCAM2 (neural cell adhesion molecule 2)
- NEFL (neurofilament light chain)
- NF2 (NF2, moesin-ezrin-radixin like (MERLIN) tumor suppressor)
- NISCH (nischarin)
- NOP58 (NOP58 ribonucleoprotein)
- NUDT6 (nudix hydrolase 6)
- PBRM1 (polybromo 1)
- PCMTD1 (protein-L-isoaspartate (D-aspartate) O-methyltransferase domain containing 1)
- PPP2CA (protein phosphatase 2 catalytic subunit alpha)
- PSMD4 (proteasome 26S subunit ubiquitin receptor, non-ATPase 4)
- PTMS (parathymosin)
- RAPGEF6 (Rap guanine nucleotide exchange factor 6)
- RBM17 (RNA binding motif protein 17)
- SCG2 (secretogranin II)
- SCOC (short coiled-coil protein)
- SENP6 (SUMO specific peptidase 6)
- SLC8A1 (solute carrier family 8 member A1)
- SLF2 (SMC5/6 complex localization factor 2)
- SSB (small RNA binding exonuclease protection factor La)
- STRN (striatin)
- TMSB4X (thymosin beta 4 X-linked)
- TRHDE (thyrotropin releasing hormone degrading enzyme)
- UPF2 (UPF2 regulator of nonsense mediated mRNA decay)
- USP11 (ubiquitin specific peptidase 11)
- VCP (valosin containing protein)
- ZC3H13 (zinc finger CCCH-type containing 13)
- ZEB2 (zinc finger E-box binding homeobox 2)
- ZNF233 (zinc finger protein 233)
